eukaryotic 48S preinitiation complex
Bos taurus, Gene Ontology annotations

The protein-ribosome-tRNA complex that has just recognized the start codon of a capped mRNA. It is composed of the small ribosomal subunit, eukaryote initiation factors (eIF) eIF3 complex, eIF1, eIF1A, eIF2-GDP, eIF4 complex and initiatior-methionine-tRNA. Recognition of the start codon triggers downstream steps in the pathway, including eIF1 dissociation; Pi release from eIF2; and conversion to the closed, scanning-arrested conformation of the PIC.

Identifier: GO:0033290
Synonyms: eukaryotic 48S pre-initiation complex
Parent terms: is a cytosolic translation preinitiation complex
Aspect: cellular component
Evidence codes: IBA biological aspect of ancestor; IEA electronic annotation

Genes annotated directly (1):
- EIF2S1 (eukaryotic translation initiation factor 2 subunit alpha): part of, IBA

Genes annotated directly: part of, IEA (14):
EIF3E, EIF3D, EIF1, EIF3H, EIF3I, EIF3M, EIF3F, EIF3K, EIF3A, EIF3L, EIF3G, EIF3CL, EIF3B, EIF3J
